imaginal disc-derived leg joint morphogenesis
Drosophila melanogaster, Gene Ontology annotations

The process in which the anatomical structures of an imaginal disc-derived leg joint are generated and organized. The leg joint is a flexible region that separates the rigid sections of a leg to allow movement in a controlled manner. An example of this is found in Drosophila melanogaster.

Identifier: GO:0016348
Parent terms: is a post-embryonic animal morphogenesis; part of imaginal disc-derived leg segmentation
Aspect: biological process
Evidence codes: IEA electronic annotation; IGI genetic interaction; IMP mutant phenotype

Genes annotated directly (12):
- fj (four-jointed): involved in, IMP PMID:11566858
- Su(dx) (Suppressor of deltex): involved in, IGI with N PMID:12648496; IMP PMID:12648496
- ovo (ovo): involved in, IMP PMID:21527259
- tgo (tango): involved in, IMP PMID:25329825
- dve (defective proventriculus): involved in, IMP PMID:17893729
- TfAP-2 (Transcription factor AP-2): involved in, IMP PMID:11262226
- N (Notch): involved in, IMP PMID:21527259; IMP PMID:25329825
- dysf (dysfusion): involved in, IMP PMID:25329825
- drm (drumstick): involved in, IMP PMID:14597202
- sob (sister of odd and bowl): involved in, IMP PMID:14597202; IEA
- odd (odd skipped): involved in, IMP PMID:14597202; IEA
- bowl (brother of odd with entrails limited): involved in, IMP PMID:14597202; IEA
